Organism: Rattus norvegicus
Source: Alliance of Genome Resources disease annotations
Evidence codes: IEA electronic annotation

Associated genes (1):
- Taf1 (TATA-box binding protein associated factor 1): implicated via orthology, IEA based on TAF1 (Hsa)

Disease: X-linked dystonia-parkinsonism
A focal dystonia that is characterized by parkinsonism that is frequently accompanied by focal dystonia and progresses to generalized dystonia that has material basis in X-linked recessive inheritance of SVA retrotransposon insertion in the intron of the TATA-box binding protein associated factor 1 gene (TAF1) on chromosome Xq13.1.
Identifier: DOID:0090057
Synonyms: DYT3; Lubag; Lubag Syndrome; Torsion Dystonia-Parkinsonism, Filipino Type; XDP; X-Linked Dystonia-Parkinsonism Syndrome
Parent terms: is a focal dystonia; is a X-linked recessive disease
